Gene set: Uterine leiomyoma_Uterus - Myometrium (MMHCC)_GSE593
Species: Homo sapiens
Database: Harmonizome dataset GEO Signatures of Differentially Expressed Genes for Diseases
Study: GSE593
Link: http://www.ncbi.nlm.nih.gov/geo/query/acc.cgi?acc=GSE593
Set type: disease perturbation
Association: gene-disease associations by differential expression of gene following disease perturbation
Measurement: gene expression by microarray

Increased expression (300):
COX7CP1, MRPL48, RPL27, APEX1, GOLGA7, BCS1L, PCNA, CDC16, PLXNB2, POMP, PSMG2, AIMP2, H2AZ1, GOSR1, CNOT1, RPS8, RPS29, RTRAF, CTBP2, SUPT16H, WDR45, POLR3C, FKBP3, RPS5, SF3B5,
ATP5MJ, SUPT4H1, TTC3, ARPC3, ITPK1, METAP1, ZNF250, GOLGA5, RRAGC, C11orf58, CCT6A, RPS27L, CYREN, CRTC1, ANAPC5, LOC100506469, EEF1B2, QARS, BRD3, ACTN4, ZMAT3, NAV2, PGAP2, SOX4, ADSL,
TMSB15A, CRADD, TRAPPC2L, DPM2, CCDC73, PIK3R1, PHB2, CSE1L, TAOK3, TRIM27, SLC38A1, EBNA1BP2, HYOU1, MRPS31, GOLGA4, UQCRH, SPCS1, TULP4, ENAH, ATP5F1A, UQCRB, SEC61B, TXNL1, SMS, AMZ2,
OSGEP, RIDA, ADGRA2, MPI, CCT4, PNN, RPS7, SIN3B, LARS2, ZDHHC4, TMA7, NUP62, SRI, NDUFC2, RTEL1, CBX1, MAD2L1BP, NFATC2IP, DDX50, RPS24, POLR2I, NAGK, MZT2B, CAPRIN2, COL9A2,
YPEL5, CUL2, EMX2, PSMC1, RPL36, SAE1, RBM6, SEC11A, COPS2, SETD5, UBE3A, PLEKHJ1, ATP5PO, FUT8, DRG1, LDHB, MSRB2, ZFHX3, BABAM1, ME3, PSMA6, TPI1, ACOT13, EIF4E2, B4GALT5,
TCEAL9, TRAPPC3, NHP2, COLEC12, COA3, SYT11, GOLGA3, SRP14, USP21, BABAM2, KCNMB2, RALBP1, ATRN, PARP1, GPX7, CABYR, PDHA1, PEG3, GORASP2, INTS5, MAEA, ALDH7A1, STOML2, SSX2IP, NAA10,
RPL10A, MKRN1, C19orf53, SKIC8, HMGXB4, ZDHHC6, POLR2F, BEX3, MAST4, STRN4, SNX17, RSL1D1, METTL22, CKS2, MZT2A, CALML3, THOP1, FXN, SCAND1, RPL39, TOMM7, AKR7A3, PSMA4, GSTO1, RPS20,
HMGB1, AHCYL1, SET, SEC31A, SCNM1, RAP1GDS1, CDC42BPA, RBPMS, COX7C, OPRL1, BZW2, TRO, CIAO2B, MAD1L1, MORF4L2, SPOP, ZNF692, ATP5PF, TTLL5, AMT, RPSA, THYN1, VPS8, CUEDC2, PSMD10,
SDF2L1, COPB1, MPHOSPH9, DDX41, COPS8, CNPY2, JTB, GPC6, ADGRL1, RPS9, RNF34, FBXL7, PDS5B, TRIM28, HNRNPC, MEN1, ZNF500, EGFL6, ZNHIT3, TRPS1, OXA1L, PSMB4, RIT1, NINL, FBL,
PABPN1, CCT3, CCS, S100PBP, RWDD2A, RPS16, RPL7, TUG1, PDGFC, GTPBP8, NDUFB1, POLE2, SPSB1, PFDN5, KCTD15, LSM1, UTP11, NDUFA8, RBMX2, CHD8, RNF7, NDUFAB1, LSM8, ZBED5, FEN1,
RPL3, SFRP4, RAP1B, PIN4, EIF3B, SLIT1, HNRNPA1, NDUFA1, SOD1, USP13, USP4, MRPS35, NDUFB6, RPL28, KHDRBS1, MOSPD1, INPP5F, BRMS1, SLC46A3, CYFIP2, GFRA4, GSTP1, SNAPC5, OSBPL1A, LRRC2,
DDB2, GNL3, LCAT, PHACTR4, MRPS33, DENND6B, SFRP1, R3HCC1, PXMP2, SDF2, TLN2, RBPJ, TAF6L, AKR7A2, MAP4K4, NHLH1, CEBPA, COL6A3, P3H3, TLE4, SF3A3, YJU2B, IMMT, ATP5MG, GMPR2

Decreased expression (300):
TGOLN2, ALDH2, ANXA1, C1S, STX10, ARHGEF7, EPAS1, TMEM109, MPZL1, WDR37, ICAM2, HLA-E, BAG3, WFS1, IGFBP6, ADCY3, PRKCH, REEP5, PLEKHO2, CTNNAL1, IMP3, BCL2L2, RAB27A, SERINC3, MAOB,
TNS2, PEA15, RPL22L1, NPDC1, EPB41L2, CYB5R1, PRKD2, WDFY3, SERPINB1, DHX16, CCNI, FAM20B, CFLAR, TAGLN2, TOR3A, TMED10, STAT6, STAT5B, ROCK2, NEAT1, RPS6KA3, UBE2L6, ZFX, CD81, IFNGR1,
DUSP6, MAPKAPK2, TRANK1, ROBO4, AAMP, RARRES2, MGLL, GJA4, RAF1, EPS15, AP2B1, ADAR, INPP5K, ENTREP1, JAK1, ASPH, ANGPTL2, RALB, PDK4, NSFL1C, EMCN, FAM171A1, NDRG1, GABPA, PRKAB1,
RAB11A, GALT, LAMB2, SMAD2, MALL, KMT5A, GTF2F1, SAFB2, POLR2J4, PXN, ACTR1B, ARHGEF2, NCOA3, TBC1D9, CDC42EP4, PSMB9, SOX13, MLX, SLC16A2, CD93, CSF1, CPD, CTNNA1, SFXN3, CPQ,
MAPK14, OGDH, RIPOR2, GNG11, SON, TRAF3, PLA2G12A, LARP7, GLB1, LIMA1, SDC4, CDR2, GAPVD1, CREG1, OS9, RHOT2, CRLF3, SOD3, ASAP1, QSOX1, DNAJB12, AGPS, RNGTT, DDX19A, SEMA4C,
ECM1, CAST, PPM1D, MAP3K6, YWHAE, GTF3C2, CLEC3B, BMS1, CCND3, TIE1, PBX2, CSNK1G3, MFN2, SPON1, APP, RAD23B, JAG2, ANXA2, WWTR1, ATP6V0B, DCTN5, SYNCRIP, TOR1AIP1, EHD1, LMCD1,
CHMP3, CAMK2N1, TLE5, B3GALNT1, SEL1L, CDC42SE1, GBP1, EMP1, ECH1, LGALS3BP, CD59, TIAM1, THBD, TCF12, BCL6, AKAP12, LTBP4, AP2A2, ALDH3A2, TMBIM6, CLIP4, TMEM9B, KLHL2, GPNMB, PITPNM1,
TOR1A, AKIRIN1, ARL6IP1, TUBB4B, PGS1, MYO5C, CYFIP1, POLR2J2, CAB39, AGTR1, DNAJB1, PTTG1IP, UTRN, UGP2, FOXJ2, FUCA1, TRIM38, LRP5, PDCD6IP, UGGT1, CFI, S100A4, VLDLR, TM9SF1, GSN,
DCTN4, ELF1, KYNU, LRCH4, EML4, NAB2, TMED5, CEP290, PDXDC1, BIRC2, SERPINI2, INPP1, ERG, MIR22HG, ATP6V0A1, GARRE1, TMBIM1, CARD10, LRRFIP2, C1R, AXL, FGFR3, STEAP4, OSGIN2, FZR1,
NQO2, HNRNPA2B1, NEDD9, CALCOCO2, MAX, BRD3OS, MKNK2, SYNE2, RIC8B, EGFL7, SERPING1, GALNT11, ARHGEF11, LGALS3, HTT, SERPINF1, EGR1, RUSC1, ASS1, GYS1, VCP, SRGN, PODXL, SERP1, FLII,
IL15, PREPL, CKLF, USP16, MAPT, G0S2, CAB39L, GRB10, LMBRD1, SETD3, MFGE8, KDR, MAP4, CDK13, MINDY2, LIPA, MAT2B, WBP4, SLC35C1, ENPP4, BCL3, TEX2, SLK, NPR1, UBE2D3,
PLAAT3, SELENOF, CCN3, PLAAT4, EXTL3, SCAMP1, UNC13B, HCFC1, CD34, SHC1, PTPN14, INHBB, RTN3, IFI27, IL6ST, ZDHHC7, GABARAPL1, WDR1, MCF2L, ADD1, RABEP1, TMEM59, GNG12, TLE2, TRIM26
